# L-methionine salvage

Organism: Homo sapiens
Source: Harmonizome dataset GO Biological Process Annotations 2025
Set type: biological process
Association: gene-biological process associations from curated gene annotations
Measurement: association by literature curation

Any process that generates L-methionine from derivatives of it, without de novo synthesis. (Gene Ontology, GO_0071267)

Genes (7):
ADI1 APIP BHMT BHMT2 ENOPH1 MRI1 MTAP

Link: http://amigo.geneontology.org/amigo/term/GO:0071267
